# primary hyperparathyroidism

Organism: Homo sapiens
Source: Alliance of Genome Resources disease annotations
Evidence codes: IAGP association of genotype and phenotype; IEP expression pattern

A hyperparathyroidism that is characterized by overproduction of parathyroid hormone and elevated levels of calcium in the blood.

Associated genes (3):
- VDR (vitamin D receptor): implicated, IAGP PMID:9070272
- MIR30E (microRNA 30e): implicated, IAGP PMID:31280217
- PTH (parathyroid hormone): marker, IEP PMID:23447517

Identifier: DOID:11202
Synonyms: familial primary hyperparathyroidism
Parent terms: is a hyperparathyroidism
